# Rb-E2F complex

Organism: Bos taurus
Source: Gene Ontology annotations
Aspect: cellular component
Evidence codes: IBA biological aspect of ancestor; IEA electronic annotation

A multiprotein complex containing a heterodimeric E2F transcription factor and a Retinoblastoma (Rb) family member. This complex is capable of repressing transcription of E2F-regulated genes in order to regulate cell cycle progression.

Genes annotated directly (2):
- RB1 (RB transcriptional corepressor 1): part of, IBA; IEA
- E2F1 (E2F transcription factor 1): part of, IBA; IEA

Identifier: GO:0035189
Synonyms: retinoblastoma-E2F complex
Parent terms: is a RNA polymerase II transcription regulator complex
